Organism: Caenorhabditis elegans
Source: WormEnrichr library Coexpression Predicted GO Biological Process 2018
Set type: genes predicted for the term from their co-expression with genes already linked to it

Genes (60):
ani-1 tam-1 dao-5 let-418 cst-1 eya-1 hcp-6 gldi-4 cbp-1 unc-62 noca-1 lhpp-1 mab-20 nfyb-1 swsn-1 let-502 sys-1 hmg-1.1 ldb-1 ebax-1 C56E6.2 gex-2 unc-84 flh-2 csk-1
cnt-2 sdn-1 cyk-4 epc-1 dhhc-1 afd-1 arf-1 ain-1 kal-1 hrpa-1 spdl-1 panl-3 csp-2 set-1 lsy-2 ekl-4 cdc-25.2 hmp-1 let-607 let-526 ina-1 dnc-4 capg-1 madf-2 ham-2
mbk-2 his-72 tsp-21 sax-3 dpy-27 pkn-1 pbrm-1 ceh-20 hmg-1.2 coh-1

Gene set: negative regulation of developmental process (GO:0051093)
